Structure: hypopharynx proper primordium
Species: Drosophila melanogaster
Database: Alliance of Genome Resources curated wild-type expression
Description: Primordium of the late extended germ band and closure stage embryo that will give rise to the embryonic and larval hypopharynx.
Identifier: FBbt:00016002
Synonyms: P1 HyPh
Parent terms: is a developing embryonic structure; is a primordium; is a anterior ectoderm derivative; part of late extended germ band embryo; part of dorsal closure embryo

Genes expressed here (32):
- hry (hairy): (embryonic stage 12, RNA in situ); (embryonic stage 11, RNA in situ)
- bab2 (bric a brac 2): (embryonic stage 11, RNA in situ); (embryonic stage 12, RNA in situ)
- kn (knot): (embryonic stage 11, RNA in situ); (embryonic stage 12, RNA in situ)
- Awh (Arrowhead): (embryonic stage 12, RNA in situ); (embryonic stage 11, RNA in situ)
- dsx-c73A (doublesex cognate 73A): (embryonic stage 11, RNA in situ); (embryonic stage 12, RNA in situ)
- croc (crocodile): (embryonic stage 12, RNA in situ); (embryonic stage 11, RNA in situ)
- RnrS (Ribonucleoside diphosphate reductase small subunit): (embryonic stage 12, RNA in situ); (embryonic stage 11, RNA in situ)
- Dyro (Dpt-YFP repressor by overexpression): (embryonic stage 12, RNA in situ); (embryonic stage 11, RNA in situ)
- CG9300 (uncharacterized protein): (embryonic stage 11, RNA in situ); (embryonic stage 12, RNA in situ)
- mid (midline): (embryonic stage 11, RNA in situ); (embryonic stage 12, RNA in situ)
- CG12075 (uncharacterized protein): (embryonic stage 11, RNA in situ); (embryonic stage 12, RNA in situ)
- neo (neyo): (embryonic stage 12, RNA in situ); (embryonic stage 11, RNA in situ)
- OdsH (Ods-site homeobox): (embryonic stage 12, RNA in situ); (embryonic stage 11, RNA in situ)
- lqfR (liquid facets-Related): (embryonic stage 11, RNA in situ); (embryonic stage 12, RNA in situ)
- oc (ocelliless): (embryonic stage 11, RNA in situ); (embryonic stage 12, RNA in situ)
- Lim1 (LIM homeobox 1): (embryonic stage 12, RNA in situ); (embryonic stage 11, RNA in situ)
- lab (labial): (embryonic stage 11, RNA in situ); (embryonic stage 12, RNA in situ)
- Lac (Lachesin): (embryonic stage 11, RNA in situ); (embryonic stage 12, RNA in situ)
- fzo (fuzzy onions): (embryonic stage 12, RNA in situ); (embryonic stage 11, RNA in situ)
- Inx3 (Innexin 3): (embryonic stage 11, RNA in situ); (embryonic stage 12, RNA in situ)
- GlcAT-I (Glucuronyltransferase I): (embryonic stage 11, RNA in situ); (embryonic stage 12, RNA in situ)
- hid (head involution defective): (embryonic stage 12, RNA in situ); (embryonic stage 11, RNA in situ)
- CG3842 (uncharacterized protein): (embryonic stage 12, RNA in situ); (embryonic stage 11, RNA in situ)
- Gbs-70E (Glycogen binding subunit 70E): (embryonic stage 11, RNA in situ); (embryonic stage 12, RNA in situ)
- pxb (pxb): (embryonic stage 12, RNA in situ); (embryonic stage 11, RNA in situ)
- nub (nubbin): (embryonic stage 11, RNA in situ); (embryonic stage 12, RNA in situ)
- ap (apterous): (embryonic stage 12, RNA in situ); (embryonic stage 11, RNA in situ)
- foxo (forkhead box, sub-group O): (embryonic stage 11, RNA in situ); (embryonic stage 12, RNA in situ)
- Ama (Amalgam): (embryonic stage 11, RNA in situ); (embryonic stage 12, RNA in situ)
- scro (scarecrow): (embryonic stage 11, RNA in situ); (embryonic stage 12, RNA in situ)
- gsb (gooseberry): (embryonic stage 12, RNA in situ); (embryonic stage 11, RNA in situ)
- Oseg4 (Outer segment 4): (embryonic stage 12, RNA in situ); (embryonic stage 11, RNA in situ)
